Kinase: STK4 (serine/threonine kinase 4)
Species: Homo sapiens
Database: KEA3, PhosD.All library
Content: substrates predicted by PhosD

Predicted substrates (356):
SIX3, PPP1R13L, OTUB1, GPS1, BRD7, CAMK2D, CSNK1D, RBM14, TRIM55, RASSF1, EWSR1, SMAD5, FOXI1, NEBL, FOXO4, IKBKB, STK3, VAV1, GTF2F2, LARP4, CDK4, SMARCA4, PIAS4, FOXO3, ITK,
HNRNPA1, COPS6, TRAF6, VAV3, TGFB1I1, STK35, TSSK3, RCHY1, ZDHHC17, RAD51, AURKC, SQSTM1, PASK, NOTCH4, HGS, RBPMS, EP300, CHD4, EIF3F, PLK1, SMARCA2, RBX1, TRAF2, SMAD7, MDM4,
TGIF1, KLHL42, UHRF2, NFKB2, CDK6, AURKA, RASSF4, SH3GLB2, PAX6, UHRF1, CSNK1A1, KLHL20, RPS6KA3, SMAD4, MDC1, BSPRY, H2BC14, MEX3B, CSNK2A1, CDK7, DMAP1, FOXG1, ALYREF, GRK5, ELAVL1,
SMARCC1, KLHL8, ZNF521, RNF138, ANKRD17, ZHX1, RIPK2, CHEK2, RASSF2, IRF8, TERF2IP, H2AX, PPP1R12B, ACVR1B, LASP1, MAPK8, BMAL1, BUB1B, PRKDC, DNMT1, RBM4, KCTD17, RSF1, EIF2D, CRY2,
TSSK6, RPS6KA1, KSR2, TRIM46, NKX2-5, H2BC10, HSF1, TERF1, CUL2, SMAD3, BTBD9, RAD51C, LATS2, FEM1B, TRIP6, GRB2, KAT2B, PML, ZNF423, KAT2A, DVL1, RPA2, FOXP1, KBTBD7, ANKZF1,
NACC2, RNF141, PER1, ZEB2, IKBKE, CUL4A, RNF2, MAPK13, TGFBR2, CBLB, SRPK1, HNRNPF, CUL5, RNF11, KDM1A, FUS, BARD1, RASSF5, FOXH1, KLHL9, DCUN1D1, NONO, ZMIZ1, MSI2, BACH2,
ALK, AJUBA, RHOBTB1, FHL1, SMAD1, RFX1, DMC1, TIAL1, HIC1, RAVER1, SSB, CSNK1G2, EIF2AK4, MAPK1, LMO4, ELOC, TES, LATS1, AURKB, GTF2E1, CSNK1E, CDK2, SMAD6, DLX1, MNAT1,
KCTD18, KLHL13, ASB2, CAMK2G, NCOA1, FHL3, CENPA, RASSF3, SH3GLB1, HNRNPAB, MKRN3, RNF168, RNF40, RPH3AL, H4C16, KLHL15, HNRNPC, RAD18, ROCK2, RUVBL1, CUL4B, CHUK, CLPB, PABPC1, STUB1,
TRIM24, KCTD7, H3C13, WNK1, NUAK2, IRF7, HOXA9, SASH3, EGFR, PAK2, ATM, CUL3, TOR1B, ELK1, HCFC2, BCAR1, HNRNPA2B1, LRRK2, NXF1, ZC3HAV1, TOPORS, E2F1, FHL2, BTBD1, KMT2E,
HNRNPH2, MATR3, HNRNPDL, HNRNPH3, SYNCRIP, CEP170, MAPKAPK3, SKP1, NBN, KLHL22, PER3, RMND5B, STK4, SLMAP, SGK1, CDK3, PRKAA1, SMAD9, EIF3B, HCFC1, NUCLEOLIN, CRY1, RAD17, COP1, STK40,
LGALS3BP, MAPK6, BAZ1B, BRCA1, RNF8, NEDD9, BTBD2, BRD1, KLHL24, MTA2, PBK, TRIM25, EIF4B, RFC5, SNRNP70, SMAD2, TRIM28, NCOR1, NFKB1, QARS1, COPS2, CREBBP, CHD3, USP16, BMI1,
CAMK1, DNMT3B, HNRNPD, KCTD3, NOTCH1, CDKN2A, NEK6, CHEK1, MELK, MAP3K2, LRSAM1, TRIM8, TAF15, XRCC3, TAOK1, EIF3E, PSMD11, MTOR, KLHL21, TGFBR1, PIAS3, KLHL18, FBXO42, CDK1, DYRK1A,
NKX3-2, SNRK, TAF11, H2AC20, COPS5, KLHL12, H2AC18, IRF5, GATA2, KCTD10, SNIP1, TRIM33, MYSM1, STK16, MARK2, ZBTB1, RPS6KB1, SAV1, ABL1, NLK, SHKBP1, RNF181, RASA1, PBX2, STK38,
CHD7, HOXC8, PER2, EIF3A, TRIB3, PRKG1, BRCC3, H3C1, RNF20, CUL1, COPS3, ATR, CAMK4, MAP3K1, HIPK3, CDKN2C, HNRNPR, HIF1A, COPS4, MTA1, HNRNPH1, AKT1, RASSF6, RABEPK, SHARPIN,
FOXO1, H3-4, IRF3, CAMK1D, H2BC21, EIF3H
